Organism: Homo sapiens
Source: ENCORI (starBase), predicted sites supported by Argonaute CLIP-seq

Targets (955):
AACS, AAK1, ABCD1, ABHD10, ABHD2, ABI1, ABL1, ABL2, AC104452.1, AC120057.2, AC124312.1, AC131160.1, AC132217.2, AC135050.2, AC139530.2, ACBD3, ACOX1, ACVR2B, ADAM11, ADAM22, ADAP1, ADAT2, ADCK5, ADCY2, ADCY6,
ADD1, ADGRL3, ADIPOR2, AEN, AFDN, AFF1, AGO1, AK3, AKAP1, AKAP11, AKAP13, AKR7A2, AL031708.1, AL121758.1, AL138752.2, AL358472.7, ALG11, ALG5, ALPK3, AMMECR1L, ANK2, ANKRD52, ANKRD9, AP1G1, AP1S2,
AP2A1, AP2B1, AP5M1, APLP2, APMAP, APPL1, ARCN1, AREL1, ARF3, ARF5, ARHGAP29, ARHGAP35, ARHGEF5, ARID3A, ARID4A, ARID4B, ARIH1, ARIH2, ARK2N, ARL1, ARL2BP, ARL8B, ARMC8, ARMH3, ARNT2,
ARPP19, ARRDC3, ASAP1, ASB13, ASH1L, ATAD2, ATF7, ATM, ATMIN, ATP2A2, ATP2B4, ATP5MJ, ATP6V0A2, ATP6V0B, ATXN1, ATXN7L3, AXL, B3GAT3, B4GALT1, BACE1, BAHD1, BAP1, BAZ1B, BAZ2A, BCL11B,
BCL7A, BCOR, BEND4, BLCAP, BLOC1S5, BMPR2, BNIP2, BNIP3L, BPNT2, BRD4, BRF1, BRI3BP, BRPF1, BRWD3, BTBD7, BTG2, BUD23, C12orf75, C1GALT1C1, C1S, C3orf52, CAB39, CALM1, CAMTA2, CANT1,
CANX, CAPRIN1, CAPRIN2, CARD8, CASP2, CBX2, CCDC14, CCDC6, CCDC80, CCDC82, CCND1, CCNE2, CCNG2, CCNT2, CD200, CD276, CD81, CDC14B, CDC42BPA, CDC42BPB, CDC42EP4, CDC50B, CDC6, CDCA8, CDCP1,
CDK6, CDKN1A, CDKN1B, CDKN2B, CDR2L, CEMIP2, CEND1, CEP170, CEP170B, CERK, CERS6, CFL2, CHD2, CHIC1, CHML, CHMP1A, CHP1, CHST1, CHTF8, CHURC1, CIAO1, CIC, CLEC11A, CLOCK, CMPK1,
CMTM4, CMTM6, CMTR1, CMTR2, CNIH2, CNOT6L, COL8A1, COLGALT1, COMMD7, COPS7B, CORO1C, CORO6, CPEB3, CPOX, CPTP, CRAMP1, CRCP, CRKL, CRTC3, CSF3, CSNK1G1, CSRNP1, CSRNP3, CSRP1, CTBP1,
CTDSPL, CTNS, CTPS1, CTSF, CTSZ, CXCL10, CYB561D1, CYB5B, CYB5R3, CYBRD1, CYCS, CYP7B1, DAG1, DAZAP1, DAZAP2, DBT, DCAF15, DCAF8, DCAKD, DCBLD2, DCP1A, DCTN4, DCUN1D1, DCUN1D2, DCUN1D3,
DDX3X, DDX3Y, DDX56, DDX6, DENND11, DENND4B, DENND5A, DEPP1, DERPC, DHCR24, DHX15, DIAPH1, DICER1, DIP2A, DKK1, DLG3, DNAJB4, DNAJB9, DPP9, DPYSL4, DTYMK, DUSP3, DYNLT1, DYRK2, E2F3,
EBP, ECE1, EDC3, EDEM1, EEIG1, EFCAB14, EFHD2, EFNB2, EGFR, EIF1AD, EIF4EBP2, EIF5A2, ELF4, ENAH, EPHA7, EPM2AIP1, ERBB3, ERCC3, ESR1, ESRP1, ESYT2, ETF1, EWSR1, EXOC4, EXOC8,
EZR, F2R, FAAP100, FADS2, FAM13B, FAM168B, FAM222B, FAM47E-STBD1, FAM8A1, FBLN1, FBN2, FBXL17, FBXL18, FBXL3, FBXO21, FBXO41, FBXW10B, FBXW11, FGF1, FITM2, FKBP9, FMNL2, FNDC3B, FOXD1, FOXF1,
FOXJ3, FRMD8, FRS2, FURIN, GAA, GABARAP, GABBR2, GABPA, GABPB1, GALK2, GALNT17, GAN, GAR1, GAS1, GATAD1, GCLC, GCNT2, GCNT4, GFAP, GFOD1, GID8, GIGYF1, GIGYF2, GJC1, GLUL,
GLYR1, GMEB1, GNA13, GNG12, GNPTAB, GOLGA3, GORASP2, GPBP1L1, GPI, GPR107, GPR137B, GPR180, GPRIN3, GPX4, GREM1, HDAC7, HDDC2, HEG1, HIC1, HIC2, HK1, HMCES, HP1BP3, HS6ST2, HSP90AA1,
HSPB7, HTD2, ICAM1, ICMT, ID1, IER2, IFRD2, IGF1R, IGF2, IGF2BP1, IL6ST, IMPDH1, INHBE, INO80D, INPP5A, INSIG1, IP6K2, IPO5, IPO7, IRF1, IRF2BP2, IST1, ITPRID2, ITPRIP, JAG2,
JAK1, JAZF1, JMJD8, JOSD1, KAT6A, KBTBD2, KCMF1, KCNJ6, KCNJ8, KEAP1, KIAA0930, KIF13A, KIT, KITLG, KLF12, KLF3, KLHL31, KLHL42, KPNA6, KREMEN1, LAMP1, LAMP2, LAMTOR5, LANCL1, LARP4B,
LATS1, LCOR, LDB2, LDLRAP1, LGALSL, LIMD2, LIN7C, LIX1L, LLGL1, LMAN2L, LMBR1, LMO4, LNPK, LPCAT1, LPCAT2, LRATD2, LRP6, LRRC58, LRRC8D, LRRFIP1, LTBP2, LTBR, LTV1, LUZP1, LYPD6,
LZTR1, LZTS3, MAFG, MAL2, MAP2K4, MAP2K7, MAP3K14, MAP3K9, MAP6D1, MAPK1, MAPK6, MAPKAPK2, MARCHF8, MARK2, MAST3, MAT2A, MAT2B, MBD6, MBNL1, MCC, MCL1, MEF2A, MEF2C, MFGE8, MGA,
MGAT4A, MIGA2, MKI67, MLLT6, MMD, MMP3, MNT, MOB1B, MON2, MPC2, MRPL24, MRPL43, MRPL49, MRPL58, MRTO4, MSL1, MTCL2, MTDH, MTMR12, MTMR3, MTMR4, MTPAP, MTPN, MTSS2, MTX3,
MVB12B, MXD4, MYLK, MYO1B, MYO1C, MYO5A, MYO6, N4BP1, NACC1, NAMPT, NBEA, NCAPD2, NCAPD3, NCDN, NCR3LG1, NDST1, NDUFAF3, NECAP2, NECTIN1, NEDD4L, NEMP2, NES, NFE2L1, NHSL3, NIBAN2,
NICN1, NINJ1, NIPA1, NIPSNAP1, NMD3, NNAT, NPM1, NPTX1, NQO1, NR1D2, NR2F2, NR3C1, NSD2, NSMF, NT5C3B, NTM, NTN4, NUAK1, NUBPL, NUDCD3, NUDT16, NUDT21, NUFIP2, OGA, OLIG1,
ONECUT2, ORAI1, ORMDL2, OSBPL3, OSBPL5, OXCT1, PABIR2, PACS1, PAFAH1B1, PAFAH1B2, PAK2, PALM2AKAP2, PANK3, PBXIP1, PCNT, PCYOX1, PDCD11, PDCD6IP, PDE7B, PDPN, PDPR, PEAR1, PFKFB3, PFN2, PGD,
PGR, PHACTR4, PHF1, PHF2, PHF8, PI15, PIGS, PIK3C2A, PIM3, PITPNA, PITPNB, PKM, PKNOX1, PLAGL2, PLD2, PLEKHA3, PLEKHA6, PLEKHB2, PLN, PLPP3, PLXNB2, PNKD, PNPO, PODXL, POFUT1,
POLR2K, PON2, POU2F1, PPARA, PPHLN1, PPIL4, PPP2R2A, PPP2R5C, PPP6R2, PRDM2, PRICKLE2, PRKAB2, PRKACB, PRKAR1A, PRKAR2B, PRLR, PRNP, PRPF40A, PSAP, PSIP1, PSMA4, PSMG3, PTAR1, PTBP3, PTEN,
PTGFRN, PTP4A2, PTPN21, PTPN3, PTPRB, PTPRJ, PURB, PXMP4, PXN, PYGB, QKI, QPRT, RAB13, RAB30, RAB35, RAB3B, RAB4A, RAB5B, RABL6, RAD18, RAF1, RALGAPB, RAPGEF2, RAPGEF5, RASSF5,
RAVER2, RBL1, RBL2, RBM12B, RBMXL1, RCBTB1, RETREG2, RGS4, RHOA, RIMS3, RIOK1, RIT1, RND3, RNF141, RNF145, RNF149, RNF4, RNF44, ROCK2, RORA, RPL27A, RPP14, RPS23, RPS6KA2, RRM2,
RRN3, RSL24D1, RTKN, RUNDC1, RUNX1, RXRA, S100A16, S100A4, S1PR2, SAMD9L, SAR1B, SARM1, SATB1, SBDS, SC5D, SCAF11, SCAMP5, SCML2, SDC2, SDR39U1, SEC23A, SEC24A, SEC61A1, SELENOI, SELENON,
SELENOT, SEMA4B, SEMA4C, SEPTIN7, SEPTIN8, SEPTIN9, SERP1, SERPINB9, SERPINE1, SERTAD2, SESN2, SET, SETD7, SF3B3, SFT2D2, SH3BGRL3, SH3BP5L, SHMT2, SHOC2, SIK2, SIKE1, SIN3B, SKI, SLC11A2, SLC1A4,
SLC22A23, SLC23A2, SLC25A10, SLC29A2, SLC30A10, SLC30A7, SLC35B4, SLC35D1, SLC36A1, SLC37A4, SLC38A1, SLC38A12, SLC38A2, SLC39A1, SLC39A10, SLC7A11, SLC7A2, SLC7A5, SLC9A1, SLC9A2, SMARCA2, SMARCC2, SMARCD1, SMC1A, SMURF1,
SNAP29, SNN, SNPH, SNRPN, SNURF, SNX12, SNX8, SOBP, SOWAHC, SOX11, SOX12, SOX13, SOX4, SP1, SPATA2, SPECC1, SPECC1L, SPINDOC, SPRED2, SPRY2, SPRYD3, SPTAN1, SPTY2D1, SQSTM1, SREBF1,
SREK1IP1, SRPK1, SRSF3, SRSF6, SRXN1, SS18, SSTR1, ST8SIA2, STAT3, STBD1, STK17B, STK35, STK38L, STK4, STX16, STX17, STX3, STXBP1, SUDS3, SUN1, SUN2, SUPT16H, SURF6, SUZ12, SYNM,
SYNRG, TADA2B, TAGAP, TASOR, TBC1D13, TBC1D17, TBC1D20, TBC1D25, TBL1X, TBL1XR1, TCEAL1, TENT5A, TERF2IP, TET3, TFAP4, TFRC, TGFA, TGFBR1, TGFBR2, TGFBR3, TGM2, THAP2, THBS1, THEM6, TIMM10B,
TIMM17A, TIMP2, TIPARP, TLK1, TMBIM6, TMCO1, TMED10, TMEM127, TMEM129, TMEM138, TMEM170B, TMEM184B, TMEM200B, TMEM245, TMEM47, TMEM97, TMSB10, TMX3, TNFRSF11B, TNFRSF1A, TNRC6A, TNRC6B, TNRC6C, TNS3, TOB1,
TOMM20, TOMM5, TOMM70, TOR1AIP2, TOR1B, TOR2A, TP53BP2, TP53INP1, TRAF7, TRIM2, TRIM22, TRIM71, TRMT5, TRNP1, TSC1, TSLIG2, TSPAN13, TSPAN17, TSPAN4, TSPAN9, TTLL12, TTYH3, TUSC2, TVP23B, TXLNA,
TYK2, UAP1L1, UBA2, UBA52, UBAC2, UBE2G1, UBE2J1, UBE2L3, UBE2S, UBE2V2, UBE2W, UBE2Z, UBE3A, UBE3C, UBN1, UBR1, UBR5, UBTF, UBXN7, UCHL1, UCK2, UGCG, UHMK1, ULK1, UNK,
UNKL, URGCP, URI1, USF1, USF2, USP28, USP31, USP46, USP6NL, UTP14C, UTP25, VCL, VDAC1, VEGFA, VEZF1, VHL, VKORC1, VPS37C, WAC, WASF2, WBP11, WDR26, WDR3, WDTC1, WNT10B,
WWC2, XIAP, XIRP2, XPNPEP3, XPO6, XRRA1, YARS1, YES1, ZBED4, ZBTB10, ZBTB25, ZBTB38, ZBTB4, ZBTB46, ZBTB7A, ZBTB7B, ZC3H12C, ZCCHC14, ZDHHC23, ZDHHC7, ZDHHC9, ZFAND5, ZFHX4, ZFP91, ZFYVE26,
ZKSCAN1, ZMYND8, ZNF148, ZNF180, ZNF185, ZNF213, ZNF3, ZNF319, ZNF385A, ZNF430, ZNF451, ZNF512B, ZNF609, ZNF664, ZNF678, ZNF680, ZNF689, ZNF704, ZNF710, ZNF711, ZNF746, ZNF787, ZNF800, ZNF92, ZNFX1,
ZNRF3, ZSCAN29, ZSCAN9, ZSWIM4, ZWILCH

microRNA: hsa-miR-371a-3p
